Organism: Homo sapiens
Source: Harmonizome dataset Pathway Commons Protein-Protein Interactions
Set type: interacting protein
Association: protein-protein associations from low-throughput or high-throughput protein-protein interaction data
Measurement: association by data aggregation

Genes (9):
- PPP2R3A (protein phosphatase 2 regulatory subunit B''alpha)
- JUN (Jun proto-oncogene, AP-1 transcription factor subunit)
- FOS (Fos proto-oncogene, AP-1 transcription factor subunit)
- PPP2CA (protein phosphatase 2 catalytic subunit alpha)
- DVL2 (dishevelled segment polarity protein 2)
- DVL1 (dishevelled segment polarity protein 1)
- PPP2R1A (protein phosphatase 2 scaffold subunit Aalpha)
- PPP2R5D (protein phosphatase 2 regulatory subunit B'delta)
- DVL3 (dishevelled segment polarity protein 3)

Set: NKD1
naked cuticle homolog 1 (Drosophila). In the mouse, Nkd is a Dishevelled (see DVL1; MIM 601365)-binding protein that functions as a negative regulator of the Wnt (see WNT1; MIM 164820)-beta-catenin (see MIM 116806)-Tcf (see MIM 602272) signaling pathway.[supplied by OMIM, Jun 2003] (NCBI Entrez Gene Database, 85407)
Link: http://www.ncbi.nlm.nih.gov/gene/85407
